response to methylmercury
Caenorhabditis elegans, Gene Ontology annotations

Any process that results in a change in state or activity of a cell or an organism (in terms of movement, secretion, enzyme production, gene expression, etc.) as a result of a methylmercury stimulus.

Identifier: GO:0051597
Synonyms: response to CH3-Hg+; response to MeHg+
Parent terms: is a response to chemical
Aspect: biological process
Evidence codes: IEP expression pattern; IMP mutant phenotype

Genes annotated directly (1):
- mrp-7 (Multidrug resistance protein mrp-7): involved in, IEP PMID:24266639; IMP PMID:24266639
